microRNA set: RGL1
Species: Homo sapiens
Database: miEAA, NPInter mature

microRNAs (31):
hsa-miR-1270, hsa-miR-199b-3p, hsa-miR-624-3p, hsa-miR-508-3p, hsa-miR-943, hsa-miR-30d-3p, hsa-miR-155-3p, hsa-miR-3134, hsa-miR-4315, hsa-miR-199a-3p, hsa-miR-548m, hsa-miR-148a-3p, hsa-miR-617, hsa-miR-1267, hsa-miR-620, hsa-miR-383-5p, hsa-miR-373-3p, hsa-miR-30b-3p, hsa-miR-548g-3p, hsa-miR-30c-1-3p, hsa-miR-298, hsa-miR-3130-3p, hsa-miR-1202, hsa-miR-372-3p, hsa-miR-3194-5p,
hsa-miR-148b-3p, hsa-miR-30a-3p, hsa-miR-548u, hsa-miR-152-3p, hsa-miR-31-3p, hsa-miR-30e-3p
